Transcription factor: TSHZ1 (teashirt zinc finger homeobox 1)
Species: Homo sapiens
Database: ChEA3 tissue library, prostate
Content: genes co-expressed with the factor in samples of this tissue

Co-expressed genes (300):
TNRC6C, TOM1L2, CBX7, ZNF275, INSR, MTCL2, AXIN2, MLLT6, ADGRA2, SETD1B, TUBGCP6, MYO15B, TIMP3, SETBP1, NISCH, MECP2, SRRM2, NEO1, TNS1, PIP5K1C, PTGR3, MAU2, PLA2G6, MTMR3, CLIP3,
CRY2, ADCY5, SNED1, TRPM4, ZSCAN18, FBLN1, CREBBP, NLGN3, HECTD4, TNS2, EP300, ADD1, NAPA, CHD6, BBS1, ZNF423, NUMA1, AUTS2, MGRN1, TSHZ3, VAMP2, FYCO1, DIP2C, TBX3, VIPR1,
PNPLA7, ZMIZ1, TMEM198B, SDK2, VPS39, TNRC6B, CABIN1, FAM193A, NCOR1, ACTG2, ZZEF1, BOC, TAGLN, FAM120B, ZNF862, CSAD, ZBTB4, LTBP4, SLC27A1, PTPRN2, RASL12, APCDD1, PDZRN3, ACTA2, RAI1,
WNK1, RABEP2, BRD1, NFIC, MADD, CBFA2T2, EP400, MRTFB, NATD1, SHC2, GSN, SRCAP, PKD1P6, CNN1, KDM4B, KIAA1671, KDM5D, PKD1, PTPRS, TOB2, KMT2D, PPP1R13B, PLXNB2, FLCN, EVC,
TCF21, GALNT17, DDX17, IQSEC1, SIPA1L3, DIDO1, CACNA1H, PNMA8B, NPIPB5, ACSS1, LIMS2, ZHX2, TP53INP2, SIDT2, NXPH3, STAT5B, DNAH1, FAM107A, MZF1, LPP, DOP1B, CBFA2T3, RASD2, DACH1, PDGFRB,
RNF150, FBXW4, LRRC37A2, SYT7, SEC16A, SNRNP70, MCF2L, ZNF652, ALDH1A2, RAB11FIP3, GTPBP1, LRIG1, MAGI1, KATNIP, HGSNAT, TSPOAP1, ZNF827, TLE3, GTF3C1, GLB1L2, SYNRG, SLC45A3, LONP2, TSC2, NCOA1,
ZNF516, ENG, THRA, PRRC2B, NFASC, JAM2, CSRP1, NPDC1, KANK2, MED12, FHIP1B, NPTXR, GABBR1, SLC22A23, PTCH1, MYLK, SHROOM2, COL14A1, EEF2K, CUX2, MBD6, NCOR2, PTGDS, ADAM33, EVL,
ZNF236, SOD3, PRR12, EHMT1, ZNRF3, ATN1, RREB1, HDAC5, GREB1, ADARB1, RTL5, MFAP4, PHF12, TNRC6A, SMARCA2, CGNL1, DENND2B, SUN2, MAML1, ZKSCAN1, SYNGR1, MAP1A, HSF4, CLK3, PLIN4,
TEAD3, CAMSAP3, SGSM2, ABAT, TTLL3, ELN, RASSF2, LMF1, LDLRAD4, ADCY6, SLC25A42, MYOCD, NUCB1, CRMP1, NPIPA1, SLC23A2, FOXP4, FAIM2, IRAG1, GTF2IRD2B, TMEM63A, RBPMS, AOC3, NKD1, ARHGAP17,
PARM1, GARRE1, GNG7, RBL2, PRRT2, APPL2, KANSL1, TBC1D16, PHC1, CLMN, ZBTB16, BPTF, KLK4, GPRASP1, VMAC, KMT2C, MEIS1, MXRA5, SLC22A17, ANO7, ELMO2, SPARCL1, ITPKB, PCGF3, ARHGEF17,
PCDH10, KLK2, SEMA4D, SORBS2, CHD3, C9orf152, TRAPPC9, LENG8, FBLN5, BRD4, BCL2, KMT2B, PTPN18, SLC7A8, BCL2L2, COL15A1, LRP1, USP20, MAML3, TSPAN9, KCND3, WNK2, EZH1, CALCOCO1, ZXDC,
RP11-958N24.1, MATN2, GGA2, SOX13, ZNF532, ZNF592, A2M, ATP6V0A1, RP11-5A19.5, SLC24A3, ARHGAP1, PER1, NR2F2, NOL4L, COBL, DCN, KCNH2, ACACB, CST3, KMT2E, WFDC1, ANGPTL2, FBXL7, HIC1, HSPB6
